Ubn2
Mus musculus, miEAA, miRTarBase mature

microRNAs (25):
- mmu-miR-1187
- mmu-miR-1192
- mmu-miR-1198-5p
- mmu-miR-297a-5p
- mmu-miR-297b-5p
- mmu-miR-297c-5p
- mmu-miR-3064-3p
- mmu-miR-3082-5p
- mmu-miR-329-3p
- mmu-miR-344b-3p
- mmu-miR-344f-5p
- mmu-miR-346-5p
- mmu-miR-362-3p
- mmu-miR-377-3p
- mmu-miR-466a-5p
- mmu-miR-466e-5p
- mmu-miR-466f-3p
- mmu-miR-466i-3p
- mmu-miR-466p-5p
- mmu-miR-467f
- mmu-miR-495-3p
- mmu-miR-511-3p
- mmu-miR-669f-3p
- mmu-miR-693-5p
- mmu-miR-877-5p
